Organism: Homo sapiens
Source: MSigDB 2026.2.Hs, Human Phenotype Ontology

Members (33):
LDB3, SYNE1, TPM3, NEB, POMT2, ACADM, LARGE1, POMT1, BRAF, CFL2, KCNK9, USP48, HINT1, CASQ1, LMOD3, SLC18A3, TP53, ATRX, MYPN, ACTA1, GMPPB, NR3C1, USP8, FKRP, FLNC,
TFG, CDH23, KLHL41, TPM2, CHRNE, TOE1, ORAI1, STIM1

Set: HP_FATIGABLE_WEAKNESS_OF_SKELETAL_MUSCLES
Fatigable weakness of skeletal muscles. A type of weakness of skeletal muscle that occurs after a muscle group is used and lessens if the muscle group has some rest. That is, there is diminution of strength with repetitive muscle actions. []
Exact source: HP:0030197
